microRNA set: response to interferon-beta (GO:0035456)
Species: Mus musculus
Database: miEAA, GO Annotations indirect mature

microRNAs (31):
mmu-miR-1195, mmu-miR-125a-5p, mmu-miR-125b-5p, mmu-miR-146a-5p, mmu-miR-155-5p, mmu-miR-1894-5p, mmu-miR-19b-3p, mmu-miR-23a-3p, mmu-miR-297b-3p, mmu-miR-3082-3p, mmu-miR-3089-5p, mmu-miR-3102-3p, mmu-miR-329-3p, mmu-miR-343, mmu-miR-3473c, mmu-miR-351-5p, mmu-miR-362-3p, mmu-miR-466a-3p, mmu-miR-466d-3p, mmu-miR-466e-3p, mmu-miR-466f-3p, mmu-miR-466i-3p, mmu-miR-466m-3p, mmu-miR-466n-3p, mmu-miR-466o-3p,
mmu-miR-467g, mmu-miR-669f-3p, mmu-miR-669m-3p, mmu-miR-709, mmu-miR-760-5p, mmu-miR-875-5p
